tau protein binding
Mus musculus, Gene Ontology annotations

Binding to tau protein. tau is a microtubule-associated protein, implicated in Alzheimer's disease, Down Syndrome and ALS.

Identifier: GO:0048156
Parent terms: is a cytoskeletal protein binding
Aspect: molecular function
Evidence codes: IBA biological aspect of ancestor; IDA direct assay; IEA electronic annotation; IPI physical interaction; ISO sequence orthology; ISS sequence or structural similarity

Genes annotated directly (10):
- Hdac6 (histone deacetylase 6): enables, IPI with Mapt (occurs in brain) PMID:19457097; IEA; ISO
- S100b (S100 protein, beta polypeptide, neural): enables, ISS
- Smad2 (SMAD family member 2): enables, IDA PMID:24964035
- Bag2 (BCL2-associated athanogene 2): enables, IPI with UniProtKB:P19332 (occurs in hippocampal neuron; occurs in cerebral cortex neuron) PMID:19228967
- Dyrk1a (dual-specificity tyrosine phosphorylation regulated kinase 1a): enables, IPI with Mapt (occurs in brain) PMID:17906291; IPI with Mapt PMID:20736167; ISO
- Fyn (Fyn proto-oncogene, Src family tyrosine kinase): enables, IPI with Mapt (occurs in oligodendrocyte; occurs in membrane raft; positively regulates glial cell projection elongation; occurs in extrinsic component of plasma membrane) PMID:11826099
- Bin1 (bridging integrator 1): enables, IPI with Mapt PMID:23399914; IBA; ISO
- Clu (clusterin): enables, IEA; ISO
- Hsp90ab1 (heat shock protein 90 alpha (cytosolic), class B member 1): enables, IPI with UniProtKB:P10636 (occurs in brain) PMID:17517623
- Apoe (apolipoprotein E): enables, IEA; ISO

Genes annotated directly: enables, ISO (9):
- Mark2 (MAP/microtubule affinity regulating kinase 2)
- Apbb1 (amyloid beta precursor protein binding family B member 1)
- Sgk1 (serum/glucocorticoid regulated kinase 1)
- Ppp2ca (protein phosphatase 2 (formerly 2A), catalytic subunit, alpha isoform)
- Aatf (apoptosis antagonizing transcription factor)
- Ttbk1 (tau tubulin kinase 1)
- Snca (synuclein, alpha)
- Gsk3b (glycogen synthase kinase 3 beta)
- Picalm (phosphatidylinositol binding clathrin assembly protein)

Genes annotated directly: enables, ISO; IEA (4):
Fkbp4 Ppp2r2a Hsp90aa1 Hspa2
